negative regulation of mitotic chromosome condensation
Macaca mulatta, Gene Ontology annotations

Any process that stops, prevents or reduces the frequency, rate or extent of mitotic chromosome condensation.

Identifier: GO:1905213
Parent terms: is a negative regulation of cell cycle process; is a negative regulation of chromosome condensation; is a regulation of mitotic chromosome condensation
Regulates: negatively regulates mitotic chromosome condensation
Aspect: biological process
Evidence codes: IEA electronic annotation

Genes annotated directly (2):
- BAZ1B (bromodomain adjacent to zinc finger domain 1B): involved in, IEA
- SMARCA5 (SWI/SNF related, matrix associated, actin dependent regulator of chromatin, subfamily a, member 5): involved in, IEA
